NAD+ poly-ADP-ribosyltransferase activity
Drosophila melanogaster, Gene Ontology annotations

Catalysis of the reaction: NAD+ + (ADP-D-ribosyl)(n)-acceptor = nicotinamide + (ADP-D-ribosyl)(n+1)-acceptor.

Identifier: GO:0003950
Synonyms: NAD ADP-ribosyltransferase activity
Parent terms: is a pentosyltransferase activity
Aspect: molecular function
Evidence codes: EXP inferred from experiment; IBA biological aspect of ancestor; IDA direct assay; IEA electronic annotation; IGI genetic interaction; IMP mutant phenotype; ISS sequence or structural similarity

Genes annotated directly (4):
- Parp1 (Poly-(ADP-ribose) polymerase 1): enables, IDA PMID:17827147; IMP (has input Paip2) PMID:31001806; IMP PMID:31028139; EXP PMID:37268618; 2 more
- Parp16 (Poly(ADP-ribose) polymerase 16): enables, ISS
- Sirt4 (Sirtuin 4): enables, ISS; IBA
- Tnks (tankyrase): enables, IDA (has input PI31) PMID:23622245; IDA (has input Axn; has input Apc2) PMID:27068743; IGI with Axn (has input Axn; part of positive regulation of canonical Wnt signaling pathway) PMID:27138857; IMP (has input Axn) PMID:27959917; 4 more
